GO0048864 stem cell development
Mus musculus, miEAA, miRWalk GO mature

microRNAs (8):
- mmu-miR-425-5p
- mmu-miR-362-5p
- mmu-miR-758-3p
- mmu-let-7b-5p
- mmu-miR-7b-5p
- mmu-miR-17-5p
- mmu-miR-301b-3p
- mmu-miR-340-5p
